Organism: Homo sapiens
Source: Harmonizome dataset Sanger Dependency Map Cancer Cell Line Proteomics
Set type: cell line
Association: gene-cell line associations by differential expression of genes across cell lines
Measurement: protein expression by mass spectrometry

Higher abundance (98):
BPTF, PAWR, BAZ2A, HSPG2, CSPG4, GIMAP4, TPM2, CADM4, GPATCH3, FN1, SIPA1L1, PRKAR2B, CAND2, FBLN1, OLFML2A, TRAPPC12, CHST14, TMEM209, STARD10, EIF2B5, PPP1R12A, DERA, NELFE, LTV1, ITK,
IKBIP, YEATS4, CIT, NT5E, MYH10, SYNM, RAPGEF4, PCDHGC3, SLC35E1, SREK1, NHERF2, FXR1, TRAFD1, ATF7, SYNE1, LOC105376464, QRSL1, IQGAP3, MGAT1, PAAF1, PCYOX1L, ZNF148, NUDT2, ERCC6, BAG5,
MALSU1, ZKSCAN2, CHPF, SPECC1L, CTSC, ROCK2, OFD1, CKAP2, TBCE, SCFD2, MRPL2, LOXL4, LOC105371212, C1orf198, MTF2, CACTIN, TNFRSF10B, TAF6, L1CAM, COL8A1, GOLIM4, MICALL2, MED6, LOC105378547, CD109,
PNO1, VPS16, GOPC, PARVB, CFTR, THBS1, MIOS, THOC1, TRIM27, LRP1, ARL6IP6, INTS9, PITPNA, VKORC1, VCPIP1, GCC1, CUX1, ITIH3, TH, FTL, MRPL16, TRRAP, VAMP4

Lower abundance (97):
AKR1E2, ALDH1L1, AMPD2, ATG5, ATP6V1F, BRAT1, BROX, C2CD2L, CAMLG, CCDC43, CCNB1, CCNT1, CMC2, COX5B, DDI2, DNAJA2, DNMT3A, DTNBP1, EEF1B2, EIF2A, ELP3, GALM, GDAP1, GLA, GLRX3,
HACD3, HDGF, HNRNPF, HYPK, INPP5F, IPO8, LACTB2, LAP3, LINC00919, LOC105375230, LOC646626, LZIC, MARCKSL1, MGST2, MIA2, MPPE1, MRPL28, MRPL40, MRPL48, MRPL55, MRPS16, MRPS18B, MRPS22, MRPS26, MRPS31,
MRPS33, MRPS35, MRPS5, NELFCD, NIT2, NPEPPS, NPM1, PFDN5, PHPT1, PIGBOS1, PLCG1, PLEKHF1, PPP6R3, PQBP1, PRDX1, PRMT1, PTBP2, RAB28, RAD54L, RAF1, RAI1, RAN, RNASEH2A, RNASEH2C, RNF114,
RPA2, RPA3, RRP15, SDHB, SEC23B, SETD2, SNU13, SRP9, STAM2, TFPI, TMA16, TOMM22, TOMM6, TOP1, TRADD, TTC17, UBE2O, UBQLN1, UCHL3, UQCC1, VPS18, ZPR1

Gene list: KS-1
Link: https://cellmodelpassports.sanger.ac.uk/passports/SIDM00555
